Organism: Homo sapiens
Source: Enrichr library Rummagene signatures
Set type: gene sets mined from supplementary tables of open-access papers
Resource: https://rummagene.com/

Labelled down (434):
XRCC1, AP4M1, FIGNL1, RINT1, PIK3IP1, MTHFD2, MAMDC4, CEP43, H4C5, MCM5, SUV39H1, CDC20, PCCA, H4C13, KLHL22, ATAD3C, CTPS1, SCD, GNE, PTPRU, SMTN, RNASE10, POLA2, ENOPH1, TMEM201,
GNL3, TSSC4, TUBE1, PHPT1, ATAD3B, KIF18A, RCC2, RUVBL2, CHCHD10, SIRT3, NAF1, FXN, GBP4, H4C4, PSAT1, TK1, CDC6, QTRT2, RPA2, SLC39A8, B4GALT4, BCKDHB, RAMP1, H4C8, MCM10,
NOP14, ENDOD1, PER3, EXO1, QSER1, KCNK12, HTRA2, GMPR, MST1L, TRAIP, TRIP13, CLSPN, L3MBTL2, IFRD2, NUP210, CCNB1, GNPTAB, INTS7, DTL, PRIM1, PHGDH, CSRP2, CRYZ, MEFV, CBX6,
PRSS16, PDLIM1, P2RX3, POGLUT2, KIF4A, CABLES1, POLR1B, CDCA5, MT1X, HSPA9, TARS2, TRIM46, GSTM2, CDCA2, PDIA5, ASPM, SLC1A5, AKR7A2, HADH, BEX4, CENPP, HROB, GSTM4, DCBLD1, CIP2A,
YARS1, ACAT2, SYMPK, NLGN2, MTR, SLC49A4, OIP5, GPR160, MCM7, PPAN, OXCT1, FHDC1, RAD54L, TIMELESS, KNTC1, INTS1, TCOF1, KIF4B, SCLT1, GRIA3, SHMT1, MSL3, NUP85, H4C12, EXOSC5,
GPT2, KIFAP3, KAT2A, ISOC1, DAGLB, EXOSC6, GRWD1, NASP, DYNC2I2, SPC24, F7, GLO1, USP6NL, MCM3, TOPBP1, VARS2, MRPL18, PA2G4, H4C14, UHRF1, RFC4, TFPI, TTK, PRIM2, TFDP2,
ALG8, PECR, MT2A, LMNB2, VEGFB, CELSR1, GBP7, POLD1, FRAT1, LONP1, ASNS, TXNDC5, TACC2, BRCA2, NETO2, CAD, RECQL4, BAMBI, KIF17, AKAP1, RPUSD3, CCDC18, XPOT, CIT, FRMD4A,
PSMC3IP, SASH1, RAD51, MDN1, GALK1, ZBTB8A, SEC24D, BAG2, TMEM107, MACROD1, BZW2, AVPI1, DSCC1, RND1, UNG, CENPF, SCNN1A, SLC7A6, ZNF692, SHCBP1, CEP55, SLC16A1, THOP1, DCTD, WDR18,
TRIB3, CTH, FTSJ3, OCRL, MCM2, PRDX4, SIPA1L1, KIF2C, MRPL12, EGLN3, STAB1, RCC1, SLC29A1, MUC13, ANKLE1, H4C9, PRMT3, BHLHA15, ESPL1, NPEPL1, WDR62, PALB2, HELLS, FKBP4, CARS1,
CDC7, AKR7L, PKMYT1, REM2, GPC1, PRPF19, DIO2, MRI1, DUT, STIL, WDHD1, R3HCC1, PRG3, TARS3, UTP20, FANCI, GSTT2B, TM7SF2, PRODH, ASIP, ZNF771, KIF20B, OAF, TRUB1, LANCL1,
KIT, TIFAB, POLA1, TEX2, MPHOSPH9, RCCD1, GORASP1, MS4A3, STAG3, MFN2, DSP, SUCLG2, LIG1, WDR74, VEGFA, PRMT5, GADD45GIP1, TSLP, SPSB4, APEX1, CHTF18, BUB1, COL5A3, MCM8, HSD17B1,
FDX2, F13A1, NT5DC2, WDR75, ZBTB16, MSH2, VAT1, DUS4L, XRCC2, NCAPD2, B4GALT6, COG7, ATAD5, CHAC1, MCM4, GCAT, H1-4, PARP1, GSTM1, MST1, SYCE2, TUT4, PRMT7, TELO2, HFE,
MCM6, MTG1, BSN, PPAN-P2RY11, XKR5, TSR1, GNG11, SLC19A1, PAPSS2, ATAD3A, CDCA7, GINS1, EEF2K, PHKA2, AFAP1, ZWILCH, TOP3A, GATM, H4C3, GSTT2, G6PC3, METTL1, HIRIP3, RCN1, CST7,
CACNA1A, PALM, PIF1, FKBP11, H4C15, NKG7, CFTR, AURKB, ALDH18A1, SMYD2, IL12A, HSPB6, H4C6, RPP40, POMT1, PCK2, ANKRD13B, RABEPK, FLNB, CENPN, PASK, DTX4, PMF1, NEK2, KIF11,
TSEN2, H4C11, USP11, STC2, MAZ, RCL1, IARS1, H4C2, EME1, SHMT2, CDCA8, POLD2, CTSG, GAL3ST1, SRPK1, CPOX, BACE1, IVD, ZNF629, TRAP1, MCF2L, ABHD14A, CHCHD6, RETSAT, MNS1,
RHOJ, RRP15, CENPI, GGA2, RAD51AP1, GSTM5, ENTPD4, DKC1, ACP6, H4C16, PUS7, WDR90, ASRGL1, SLC43A3, TRMT1, TTC39C, ATG9B, SGIP1, FNBP1L, CDT1, PPRC1, SGO1, PRTN3, SLC7A5, GINS2,
RACGAP1, TACC3, TENT5A, CDCA7L, ZNF777, CENPM, PLK1, METRN, PPM1F, MATK, TRIM45, GAR1, POGLUT3, BCL7A, FANCA, MYBL2, AKR7A3, NME4, LDLRAD3, CENPE, WEE1, PPARGC1B, PMF1-BGLAP, VARS1, NAT10,
CNN3, LSM11, IGFBP4, TTC21B, MPO, SPAG5, FANCD2, H4C1, CHEK1

Set: PMC5932012-41467 2018 4180 MOESM18 ESM.xlsx-Table 19-GSEA Gene lists-Zuber Myb KD DN HUMAN
Study: PMC5932012
